Organism: Drosophila melanogaster
Source: TFLink, small- and large-scale evidence

Targets (116):
Pih1D1 CG7183 CG5611 oxt Pex11 CG8320 twz bbx CG17294 MED16 CG8892 chif brwl Ctf4 CG32115 CG4496 CG18549 kal-1-RA nord-RA Wdr24 Hrd3 CG1888 pigs Ank2-RH CG13082
Asator Ssl1 HmgZ CG9399 Fhos Neurl4 Alhambra eIF2Bbeta frc CG9147 Sox102F mRpS10 CG32176 RPA1 Hex-A Hexo2 Cipc mRpS23 CG34126-RB Kal1 Adck1 nord msi-RB Setd3 CenG1A
Fbw5 ph-p Exn Gapdh2 CG1227 msi CG13807 CG8067 IntS11 alphaCOP CIA30 CG13390-RA CG1275 gish PlexA CG11357 CG15784 Mcm2 CG13921 Fkbp14 Tina-1 CG10098 CG30279 l(2)k01209 Gcn5
CG13016 for Lk6 row CG13921-RC Mtl Btk CG34126 Ugalt nej CG32243 Argk1 fws Duox Art3 ver vers PIG-F Alh Hsp27 Dtwd2 REPTOR Elp5 osp CG13919
Ank2 Alh-RI Chro PTPMT1 CG4586 tst CG31368 plexA-RB CG17834 CG13390 CG6962 CG13018 CG32377-RA pdgy Lon MRP

Transcription factor: topi-RA
